Organism: Homo sapiens
Source: Harmonizome dataset CTD Gene-Chemical Interactions
Set type: chemical
Association: gene-chemical associations by manual literature curation
Measurement: association by literature curation

Genes (36):
- ACHE (acetylcholinesterase (Yt blood group))
- ADORA3 (adenosine A3 receptor)
- AGT (angiotensinogen)
- APP (amyloid beta precursor protein)
- AVPR1A (arginine vasopressin receptor 1A)
- BAX (BCL2 associated X, apoptosis regulator)
- BCL2 (BCL2 apoptosis regulator)
- CASP3 (caspase 3)
- CAT (catalase)
- CHAT (choline O-acetyltransferase)
- CHRM1 (cholinergic receptor muscarinic 1)
- CHRM4 (cholinergic receptor muscarinic 4)
- CHRM5 (cholinergic receptor muscarinic 5)
- CHRNA4 (cholinergic receptor nicotinic alpha 4 subunit)
- CHRNB2 (cholinergic receptor nicotinic beta 2 subunit)
- CSF2 (colony stimulating factor 2)
- FOS (Fos proto-oncogene, AP-1 transcription factor subunit)
- GRM4 (glutamate metabotropic receptor 4)
- HRH1 (histamine receptor H1)
- HRH2 (histamine receptor H2)
- HRH3 (histamine receptor H3)
- IL1A (interleukin 1 alpha)
- IL1B (interleukin 1 beta)
- IL1RN (interleukin 1 receptor antagonist)
- KCNJ3 (potassium inwardly rectifying channel subfamily J member 3)
- LNPEP (leucyl and cystinyl aminopeptidase)
- MUC5AC (mucin 5AC, oligomeric mucus/gel-forming)
- NGF (nerve growth factor)
- PDYN (prodynorphin)
- PREP (prolyl endopeptidase)
- RELA (RELA proto-oncogene, NF-kB subunit)
- SIGMAR1 (sigma receptor chaperone 1)
- SYP (synaptophysin)
- TAC1 (tachykinin precursor 1)
- TNF (tumor necrosis factor)
- VIP (vasoactive intestinal peptide)

Set: Scopolamine Hydrobromide
Link: http://ctdbase.org/detail.go?type=chem&acc=D012601
